# cell cycle progression: arrested (phleomycin D1)

Organism: Saccharomyces cerevisiae S288C
Source: Saccharomyces Genome Database phenotype annotations

Genes whose perturbation gives this phenotype (1):
- FMP45 (Fmp45p): null, classical genetics, cell cycle progression is arrested in the null mutant treated for 60 min. with zeocin (phleomycin D1 PMID:41386832

Parent terms: is a cell cycle progression: arrested
